GO term: snoRNA guided rRNA pseudouridine synthesis
Species: Schizosaccharomyces pombe
Database: Gene Ontology annotations
Description: The intramolecular conversion of uridine to pseudouridine in an rRNA molecule during ribosome biogenesis using a snoRNA guide that targets the position of pseudouridylation.
Identifier: GO:0000454
Parent terms: is a rRNA pseudouridine synthesis
Aspect: biological process
Evidence codes: IBA biological aspect of ancestor; NAS non-traceable author statement

Genes annotated directly (4):
- cbf5 (pseudouridylate synthase Cbf5): involved in, NAS PMID:10502409
- gar1 (H/ACA snoRNP pseudouridylase subunit Gar1): involved in, NAS PMID:10502409; IBA
- nop10 (snoRNP complex protein): involved in, NAS PMID:10502409
- nhp2 (box H/ACA snoRNP complex subunit Nhp2): involved in, NAS PMID:10502409

Complexes and other annotated entities (1):
- Box H/ACA ribonucleoprotein complex: involved in, NAS PMID:10502409
